Organism: Homo sapiens
Source: Gene Ontology annotations
Aspect: biological process
Evidence codes: IEA electronic annotation; IMP mutant phenotype; NAS non-traceable author statement

Genes annotated directly (10):
- AKAP5 (A-kinase anchoring protein 5): involved in, NAS PMID:17640527
- GRM6 (glutamate metabotropic receptor 6): involved in, IMP PMID:23452348
- MS4A1 (membrane spanning 4-domains A1): involved in, IEA
- P2RX1 (purinergic receptor P2X 1): involved in, IEA
- P2RX5 (purinergic receptor P2X 5): involved in, IEA
- PPP3CA (protein phosphatase 3 catalytic subunit alpha): involved in, NAS PMID:17640527
- PPP3CB (protein phosphatase 3 catalytic subunit beta): involved in, NAS PMID:17640527
- PPP3CC (protein phosphatase 3 catalytic subunit gamma): involved in, NAS PMID:17640527
- PPP3R1 (protein phosphatase 3 regulatory subunit B, alpha): involved in, NAS PMID:17640527
- PPP3R2 (protein phosphatase 3 regulatory subunit B, beta): involved in, NAS PMID:17640527

Complexes and other annotated entities (6):
- Calcineurin-Calmodulin-AKAP5 complex, beta-R2 variant: involved in, NAS PMID:17640527
- Calcineurin-Calmodulin-AKAP5 complex, alpha-R1 variant: involved in, NAS PMID:17640527
- Calcineurin-Calmodulin-AKAP5 complex, beta-R1 variant: involved in, NAS PMID:17640527
- Calcineurin-Calmodulin-AKAP5 complex, gamma-R2 variant: involved in, NAS PMID:17640527
- Calcineurin-Calmodulin-AKAP5 complex, alpha-R2 variant: involved in, NAS PMID:17640527
- Calcineurin-Calmodulin-AKAP5 complex, gamma-R1 variant: involved in, NAS PMID:17640527

GO term: positive regulation of calcium ion import across plasma membrane
Any process that activates or increases the frequency, rate or extent of calcium ion import across plasma membrane.
Identifier: GO:1905665
Synonyms: up regulation of calcium ion import across plasma membrane; up-regulation of calcium ion import across plasma membrane; upregulation of calcium ion import across plasma membrane
Parent terms: is a positive regulation of calcium ion import; is a positive regulation of calcium ion transmembrane transport; is a regulation of calcium ion import across plasma membrane
Regulates: positively regulates calcium ion import across plasma membrane
